Vascular Smooth Muscle Cell Differentiation
Homo sapiens, miEAA, TAM Function precursor

microRNAs (9):
hsa-mir-144, hsa-mir-145, hsa-mir-181a-1, hsa-mir-181a-2, hsa-mir-181b-1, hsa-mir-181b-2, hsa-mir-18b, hsa-mir-34a, hsa-mir-96
